# NTERA2CLD1

Organism: Homo sapiens
Source: Harmonizome dataset DepMap CRISPR Gene Dependency
Set type: cell line
Association: gene-cell line associations by sensitivity of cell line to gene knockdown
Measurement: relative cell proliferation

Embryonal Carcinoma cell line (Cancer Dependency Map)

Genes (1371):
SPIN1, CD163L1, FOXJ2, SMPDL3B, SYTL1, LCAT, SYT13, FEZF2, PENK, CNR2, RNF19B, HRG, C5orf46, NRIP2, S1PR3, CLEC4D, CCKAR, PLEKHG5, PODXL, ACBD6, TMEM178B, RBP5, ACVR2B, MAMDC4, TEKTIP1,
CDKN1B, SPATA19, TTL, NIPAL3, VPS13C, PLEKHG6, PRDM14, TMIE, LMO1, BACE1, ZNF121, MCU, LZTS2, MCF2L2, YAF2, C1RL, LARGE2, POF1B, KCTD8, DIRAS2, NKX2-3, SLC25A53, NHEJ1, HMGCL, ADAM7,
POU5F1, BTBD1, SPACA9, CAMK1, SPATA33, TAFA4, C12orf57, GIMAP4, PHACTR3, CPLX3, FUCA1, ZSWIM5, MSH3, WHRN, MTFR1L, PHLDA2, SWSAP1, CATSPERE, ZSWIM7, GARIN4, NXNL2, NKX6-1, COQ8A, GRIK3, FRRS1L,
INSYN1, ZSCAN30, NXN, BCOR, SARAF, SCNN1A, NEU3, KCNK3, NME3, PRRT2, FGF4, RITA1, SNX22, RTP1, PHKB, INA, BFAR, COX7B2, UCP2, ARHGDIA, NCMAP, LSS, TENM3, DHRS4L2, STYK1,
NME8, BLK, TCHH, CLEC2A, FGF6, THBS3, SEMA6A, TRPM8, DIAPH2, TCF19, FREY1, MSRB2, TM6SF1, CD8A, NANOS1, SLC25A37, PPP6R1, H1-0, PTPN18, SLC13A4, MOGAT1, NF2, SPEG, NLRP2, PRKAB2,
MSI1, TTC9, BAG3, RABEPK, ZDHHC22, FGF22, OR8B3, E2F4, CDC42EP5, ERP29, DRC8, ZNF672, SEC16B, FGF2, PRTG, ZNF24, HASPIN, OR2L13, TAAR5, FCER1A, ATP9A, CORO1C, RTL9, OR2Y1, IRF2BPL,
ALOXE3, PDXP, CNTNAP2, SMAD3, TRIP4, RYR2, GLIS2, JSRP1, CALY, ADAMTS14, ZNF500, CADM1, ADGRD1, SGTA, DPP10, RASSF7, ASAP3, NEMF, OTX2, ING1, NLRP4, PPDPF, EVA1B, MEAK7, SS18,
WASHC2A, ST14, H2AZ2, RIC3, B3GNT8, PRSS33, METTL13, NUDCD2, H4C16, CBX2, MOBP, SPACA1, RETREG2, CYTL1, DNAAF9, EN1, TRAM2, SQLE, MAMDC2, FRA10AC1, OTULIN, FERD3L, STK35, MYO10, RAB32,
CHST1, CTSH, HBZ, ABHD14A, TMCC2, ACTL9, DTHD1, HYI, RHOBTB2, TSPAN4, TXLNG, KDM5A, PRRX1, UCK1, RIN2, ATN1, SZT2, SELENOS, CPNE4, PGM5, OVCA2, RPS6KA1, CFC1, TMEM52, CA12,
P2RX4, TYK2, NEXN, PHF21A, RGS7BP, CNTN5, SLC22A2, TIMM10B, SLC67A1, SCTR, RFX1, MPND, SHISA9, PNKD, ZDHHC24, PSME4, BOK, ACY3, CELF1, STMND1, HARBI1, MS4A15, AMFR, POLK, SCAI,
SLC13A1, PMS2, ATP6V0E2, RHOD, DUSP28, FGF11, HAGH, PDIA4, CCDC8, DMTF1, ZNF746, HTR1B, TCP10L, RDH13, SLC9A3, SACK1E, POMT1, CPED1, ZNF469, MEX3B, NXPH1, C2CD4C, USP45, ADPRHL1, ZFHX3,
P3H1, C21orf58, FGF14, HIPK3, IQSEC2, ZNF135, STX10, CFD, ASXL3, TMED8, PIP5K1C, ADARB2, RNLS, ARL14, TEAD4, TCAF1, PGBD2, ADCY9, CLDN15, SPIN4, FHIP2A, MAGED1, CKB, ARX, SLC16A2,
CD300C, SLC9A7, DPP8, BAD, MOB3C, TP53AIP1, DRC4, PACSIN3, STAB1, SNX4, MGMT, NT5DC2, CPEB1, APTX, NUPR2, NOX5, MARCO, PUS10, CREBL2, PRSS55, ARFGAP1, ITPR1, PHPT1, DLX1, C8orf34,
PITHD1, OR8J3, TMEM229A, MXRA5, DTNBP1, LPCAT3, MECR, MAP6D1, INF2, MYBPC1, XCL2, PARP12, KCND1, VWCE, CPT2, C1orf52, CCSER1, SLC15A3, SYNGR3, SLC35G1, XRRA1, SLC35F3, CRY2, CRYAA, HDAC4,
KCTD17, LRRC58, PALM, KRTAP1-1, FBXO31, ARV1, ATP5IF1, CDK8, EMX1, SNAP25, HELQ, C1QTNF5, GLTPD2, SLC16A10, BABAM1, SLC39A13, GDF11, PP2D1, SNX10, TCIM, STK36, CHAC2, SEZ6, SH3GLB2, CHCHD10,
GRAMD1A, IGFBP3, RAB24, NUDT12, IRF2BP1, ZSCAN18, MAST4, PARP1, HOXB6, CX3CR1, F7, ZNF8, TP53I11, KIRREL2, PPP1R3B, NDUFV3, ODAD2, NEBL, SREBF2, CGGBP1, MTCP1, ID3, KCNIP3, EPHX1, GHRHR,
ENTPD7, TTLL10, F2, ATP13A2, CALML4, SPMIP3, HOMER3, MIOX, XPA, JMJD8, ZNF185, PTPRZ1, LIN7B, ITGA9, GOLGA2, FLNC, C16orf86, NAIF1, SELENOH, RPE65, SP5, SUN3, UBE2A, ACADS, IL17RB,
NMB, DDIT3, GLB1L3, TPD52L1, OGFOD3, LRRC2, OAZ1, TFPT, ZNF583, TIGAR, SASH1, HOATZ, SHARPIN, PRR7, SLC52A3, C11orf87, RUNX3, NR0B2, FANCC, OR4F15, ZBTB45, LRRC4, SUMO3, TRIM35, PSMD9,
RSPH4A, GRIN2A, APOLD1, FOXO4, PUM1, TKFC, HPS6, NR1I3, NDUFA12, ACOT13, MROH7, ASB6, COA8, TNNC1, HOXC11, DHCR24, WIF1, APH1B, SFR1, KIF26B, DUSP13B, CLEC6A, TBC1D24, ZBTB21, ABHD3,
PIGV, RAMP1, TRARG1, CSMD1, OR52E8, CRYM, EHD2, TRNP1, RBM38, METTL26, ETFA, GHRL, CCDC13, HLA-E, NPM3, PARD3B, CAPNS1, CXorf38, KLC3, MPZL1, CCDC60, KHDC3L, CXXC4, DPCD, XRCC1,
KCNG2, CDADC1, HECTD3, IGFLR1, OR2T27, TPGS1, LGALS9C, ANP32E, MFSD6L, BLOC1S3, FAM107A, WSCD2, MYSM1, HLA-C, ZC3H12A, HRAS, ALX4, CCDC184, GLOD4, TGFBR1, LTB4R2, ARRDC1, TMEM127, BRD1, SMIM18,
PCDHAC1, UBE2B, PTPRA, CDKN2B, CCDC71, TTC33, GSTM3, ZDHHC2, TMEM43, CYP27B1, EPYC, SNX33, PAH, EREG, MMP24, KLF4, GALNT2, COL23A1, EDA, SEC22C, PTGES2, CLMB, CCND2, GORASP1, RCAN1,
INKA1, TMEM179B, ZNF281, DNAAF5, DLGAP2, STYXL2, VSIG4, HTR3A, TSPAN1, RAB13, ANKRD1, NPBWR1, PITX3, HERC2, CACFD1, GDNF, COL6A1, GNAS, FGR, BID, ZNF839, CDKN2AIP, NPY, PPM1J, DHX57,
ZNF32, NOX3, ADAM12, CACNA1E, TTYH1, MARCHF1, ACOX2, IRF5, CHURC1, PLA2R1, FAM110D, MTARC2, PMFBP1, SLCO4A1, GCDH, SMG9, CLSTN1, IGSF21, SFT2D1, HAX1, DHRS4, TMEM205, MIDN, DEFA5, FANCF,
CRACR2B, CCHCR1, NALF1, HLA-A, HACD2, HTR4, VCPKMT, WNT5A, CHRNA5, TEKTL1, PGBDF, MYBPC2, CAPN2, CCDC85B, HCN1, FEZ2, SFN, BAX, STARD3, CORO2B, RTP5, JUND, S100P, CHAMP1, HES6,
METTL21A, ZFAT, ANKRD17, UNC119, FAM162A, ZNF445, SLC23A3, MVB12A, RNF39, MRTFA, PDE3A, HMCES, RNASE10, IRS4, NKX3-2, PNRC2, C20orf202, OR1N2, CRACR2A, CELF4, CSTF2, RNASET2, TINAGL1, FYTTD1, TMEM200B,
MYCBP, CSGALNACT1, XXYLT1, IP6K2, ABCC2, SMARCC1, CALHM5, SNAI1, FGF19, MDH1B, RABEP2, MT1H, DPY19L2, RND3, KCNK15, DPF3, USP3, PDE11A, FNIP2, TCEA1, MC1R, RDH11, PRDM5, MYH2, TMEM37,
FLT3LG, IL22RA1, GPC1, MOG, MDC1, PTF1A, FHDC1, AUNIP, MXD3, OR51B5, CADPS2, TAPBP, NEK1, GPR75, ALKBH3, SPATA2, SSH3, TFPI2, KCNK12, MMD2, UNKL, JMY, RRAD, TNFRSF4, PLD6,
GARRE1, HTR7, SMKR1, CD300LG, FEZ1, ZBTB34, OXNAD1, ZNF169, TOR1B, FNDC3A, PNOC, RGS8, TBC1D5, PHACTR4, CLCNKB, LRRC26, ZNF606, SH3BP5L, CA8, COPS9, LPIN2, KCNK4, SLC17A1, DNAAF8, GSTA2,
SACK1H, IFI30, FBXO33, LMNB2, AZIN2, DMRT3, UBAP1L, CMTM4, ARRDC3, TOR3A, FAM229A, OSTM1, SP2, DUS2, ZDHHC19, MZT2B, BLOC1S2, RAB3B, CCDC177, AIF1L, TXNL1, KLK8, KLHL21, HELLS, MRFAP1L1,
NTNG2, CYP2A13, CD1E, SLC11A1, BLZF1, CST2, FOS, PPP4R1, RNF130, EXT1, ZNF232, GLO1, AP3S2, GLCE, TMCO6, CBLN2, GRM7, RNF135, SEC24B, TPM1, RAB19, SPMAP2L, GRIA1, TTC13, TPH2,
RNF10, KMT5C, PHC1, KIAA0319, CSPP1, SEZ6L, SULT4A1, PEX19, SPOCD1, USP27X, TTC38, MYPN, RBM11, GBX2, GP2, SRPK2, KCNH6, FANCL, RLN3, GGCX, SFTPB, SCN1B, SLCO5A1, RPH3AL, SKOR2,
CPPED1, ZNF511, POU3F3, PCDH17, NPHS2, MID1, NEGR1, FAM47A, PNMA8A, SLC27A5, SPATA6L, PHETA1, CCN6, TMEM106B, MARCHF9, CHST14, IRX6, ZNF425, CD160, PLD4, MYOM3, HSPA6, SLC17A2, THAP8, PCDHA8,
PABPC4, ARR3, SMDT1, PXMP2, TLN2, FDFT1, PPP1R18, PUS3, PTK6, TM6SF2, DBNDD1, TBX3, IWS1, NUDT22, NANS, SLC2A6, RAB43, LAMC1, ZNF695, LYZ, ZBED6, SFXN3, XKR8, RAX, MYBPC3,
REP15, H4C2, UCP1, TMEM63A, PNPLA7, CDC25A, PTH2, RARRES1, SHISA3, STAP2, RIMKLB, FAM221A, KDM2B, TMEM132B, VPS9D1, TFAP2C, BRK1, SIGLECL1, RPUSD2, PEX1, PHLDA1, IDUA, ZNF609, GCH1, GPR158,
NPY5R, TMEM230, ZNF417, GPX7, PRKAR1B, SLC8A3, INCA1, CFAP119, HBD, FIGN, TRIM61, OAS2, DDX60, C8orf33, PSMC3IP, SGCA, EEF1A2, SLC18B1, SSC5D, PLCD1, ECM2, CASQ1, TUBA1A, CDO1, MEI1,
OR4D11, POGZ, FEZF1, CFAP20DC, IRAK1BP1, ADAMTS4, C1orf226, C16orf95, GPR183, HOXA13, TULP3, PCDHGB7, ZG16B, JHY, PRKCD, MXI1, CLDN23, LHFPL6, DAGLB, PUM2, BECN1, PPP1R3G, NINJ2, HEATR4, LAMP2,
PIERCE1, PADI4, MIXL1, GAREM2, LYPD6B, POLQ, IGHMBP2, SPIN3, C11orf86, ZFP36L2, ARHGAP18, MYL1, IL34, TRH, MAGEH1, HSPB8, FIG4, LURAP1, TSSK3, AK7, TMEM214, GIPR, ELOA, MINDY2, TSPAN31,
EXOC6B, ACOT11, IGFBP7, SLC24A3, GJA8, PIGB, HS3ST4, TMEM86B, MUSTN1, CNNM1, ERCC1, TRIQK, SNX1, RIDA, VOPP1, RMDN3, PCBP4, APOL6, PDE10A, MAPRE1, UBFD1, SLC17A9, GSTO1, RUBCN, CYP11B1,
MXRA7, TMEM276, OPN1LW, SH3KBP1, ZNF7, TMEM163, NECAP2, CCDC15, ARL10, RBPMS2, SSH2, RIMKLA, PPM1D, PIMREG, LBH, TM2D3, PRODH2, CALU, KLHL42, KANSL1L, SLC15A4, P2RX2, PHC2, PPP2R5B, ZNF211,
SPATA18, HOXC8, EIF5A2, SETD1B, ZC3HAV1, SLC35F2, RIPPLY2, POLM, MAGEA8, LCN15, TLK1, MPZL2, RNASEH1, APLP2, EEF2K, SHH, RREB1, UBAP2L, H2AC25, EGR2, CISH, IL18BP, ARL5C, GLI1, LDLRAD3,
SMAD1, HSF5, PJA1, KLHDC9, CHODL, PTPRT, TNFSF13B, YPEL1, RLBP1, NOL3, KCTD21, ATG4D, MGA, FAM177A1, GRM5, RPS6KC1, EIF3L, MYCN, EMC9, SDHAF1, SLC25A28, H2BC26, C9orf50, RBM23, SMIM29,
LTB4R, LORICRIN, TIMP2, PODXL2, ALDH16A1, SIPA1, WFDC12, ASB1, PCSK4, UHRF2, TMIGD2, TBX6, SLC35B2, GDAP2, HHIP, DPPA2, GSTP1, SLC10A6, CBR4, CCL3L3, PEF1, BEX5, CCDC12, BAMBI, VASH1,
BTBD16, FANCG, CLDN25, ECI1, PGM1, PCGF2, SUMF2, KIAA1143, ACP6, RPS6KA4, APP, NAA30, NPB, HOXA3, RASGEF1C, HES1, PFN4, H2AC21, TNFSF4, ZNF707, KNG1, OXSM, RABL6, CIMAP1B, ZC3H4,
DNAL4, CLTB, BZW1, ACAD8, PURA, TRAF4, ZNF384, ZNF276, LDLR, GRIA4, SETD3, ARHGEF5, TMX1, AEBP2, TUBA8, CIITA, SPIRE2, ARHGAP31, GARIN1A, VPS8, PEPD, SRSF12, FKBP14, IGFBP1, RNF25,
SLC44A2, NNT, PPP2R1B, PCDHGA1, NUDT17, CABLES2, DDX19A, EIF2D, DIP2B, EBI3, UGCG, APOBEC3D, NID1, SPSB3, GGH, BBLN, GLRX3, SRRM2, FAM171A1, GATA5, PIGH, FANCE, SOBP, LRP6, POLG2,
REXO5, CAPN1, SCAMP5, MGAT2, CENPX, USP50, PRIMA1, LRRC61, BCAS3, DLG3, KCNJ13, UPK2, ASPNAT, LRRC10, C20orf141, THOP1, S100A2, RNASEH2C, CRTAP, NUMB, TRIM14, CEP85L, ATAD2B, SDF2, ATOSB,
GPR135, RAP2A, ZNF362, ERCC5, ATG4B, CDKN2C, DSTYK, ZEB2, SHOC1, ARMC10, KIAA1328, CCN5, RTN4RL2, BRCA2, LRATD2, SOCS7, CIDEA, HNRNPUL2, IL15RA, NR3C2, TRIOBP, SERPINE1, CD38, IPO5, TTLL11,
RCBTB1, ZNF628, MZT2A, FOXO3, SACK1G, OBSL1, SETX, PLEKHO1, BRWD3, CPEB4, RIOK3, LEPROTL1, SERTAD1, PDC, POU4F2, KRT39, NSMF, CCDC24, FGF20, ENGASE, VEGFA, MAPK12, RAB9B, TMPRSS7, PTRH1,
IP6K1, RBPJL, FANCM, FUT2, IL17RA, SYT10, ACOX3, TP53I3, PSORS1C1, FRY, RBFOX1, BCAS4, CALCR, PPP1R26, ZNF280C, IGFN1, B4GALNT4, TBXAS1, FGF12, SCMH1, GOLGA6B, LYAR, FBXW10B, TIAM1, PTDSS1,
MCCC2, MCM8, OR2F2, MT1X, JPH3, KRTAP8-1, DAAM2, SETD6, APAF1, AXDND1, B3GNT7, CD34, PAK6, KIAA2013, TMEM9, UNG, ILDR2, POFUT1, DYNLT5, GGCT, CIRBP, INHBE, GCG, RGS14, CA2,
MYO9B, LRP1, TCFL5, IL17D, TEX22, CCDC120, MAP3K3, LMF2, TUFT1, NACAD, KHDC1, RNH1, MUC20, MCHR1, H1-10, GBA1, GNAT1, H2AJ, CPA1, GBP3, TMC2, ARSF, TSFM, SOHLH1, IL12B,
CNPPD1, LHCGR, NFIA, CDH4, PIGM, SEMG2, MANSC1, SPINK7, PIP4K2B, CDHR4, SPOCK2, HSPA4L, RETREG3, CFAP410, TMED4, PPP1CC, TAS2R38, ANTKMT, LDLRAD1, B4GALNT3, RNF6, ZFR, HOXB7, IFI6, PPP1R21,
MARCHF10, ADAMTS2, ZNF658, ESRP2, NXPE2, HYDIN, PDCL, GET4, MAGEA11, DCLRE1A, CFAP251, POLE3, SLC37A3, CCL1, ZNF552, POU2F3, SVIL, TRIM49D1, FFAR4, RAB3A, KDSR, DCHS2, SHKBP1, KLF2, LIN7C,
RLIM, ZFP91, NLRP9, TOR2A, IRS2, MYLK2, LIMD2, HIPK1, TAF11, FAM217A, CHRDL2, CDK2AP2, IDI2, HSPA14, GPR151, RBM33, PPIF, ASIC3, THNSL1, RDH8, MAP7D2

Link: https://depmap.org/portal/cell_line/ACH-002291
